# nasal meatus

Organism: Mus musculus
Source: Alliance of Genome Resources curated wild-type expression
Aspect: anatomical structure

Genes expressed here (4):
- Dpyd (dihydropyrimidine dehydrogenase): (TS23, RNA in situ) PMID:21267068
- Lypd1 (Ly6/Plaur domain containing 1): (TS23, RNA in situ) PMID:21267068
- Pcdh1 (protocadherin 1): (TS26, RNA in situ) PMID:18729229
- Sim2 (single-minded family bHLH transcription factor 2): (TS24, RNA in situ) PMID:8812055

Identifier: EMAPA:18593
Parent terms: part of nose
